Organism: Homo sapiens
Source: ChEA3 tissue library, all tissues
Content: genes co-expressed with the factor in samples of this tissue

Co-expressed genes (300):
RHOXF2, HMGN1P18, RP11-154D6.2, ZNF280A, RP5-928E24.4, RP11-628J14.1, RP11-24B13.2, LYPD4, SLC60A2P1, BRIX1, NUDT19, RP11-484L7.1, CSAG4, NOG, DSCR8, GTSF1, HMGN1P14, GYPA, ZNF688, RNF122, THAP5, CTD-2062F14.2, RP11-93O17.2, SET, MIX23,
SPATA4, GYPB, NUBPL, RHD, IBA57, NTNG1, RP11-347H15.5, CPEB1, CSTF1, MTHFD2P1, MARCKSL1P2, GBP1P1, ZNF280B, RP11-179A10.2, LPIN3, HTATSF1P1, AC013470.6, UBE2D3P1, CTD-2521M24.4, AFMID, BROX, BTBD7P1, CAPZA1, RPL23AP21, SRGAP1,
RP11-324H7.1, GLULP3, RSKR, FAM124A, GFOD1, EEF1A1P31, SAMSN1, RP11-354K4.1, MYO15A, RP11-269G24.7, SPATA17, AC091493.1, PCDHB1, PPIE, AC000367.1, LIPH, PDZD7, MED19, MYO3B, BPNT1, RP11-669B18.1, EEF1A1P30, APOBEC3D, FOXD2, SIX3,
MOGAT3, FEM1A, SHOX, RPS3AP9, SLC25A48, MTND4P13, CR1L, GAGE2E, GPLD1, GYPE, RP11-358L22.2, SLC25A45, Z97634.3, OSBPL6, RP11-846F4.6, NABP1, THRB, PSMG3, RP11-236F9.2, ACSM3, BIK, CNR2, EYA3, LRTM1, MTND4P35,
CFAP251, FAM151A, PRAMEF18, HNRNPA1P40, C1orf56, RPL6P12, PRAMEF19, MYADML, RP11-341D18.2, ESRRB, MIXL1, NEUROD2, NAALADL2, ARGFX, C10orf67, CHST5, AC004386.4, RP11-536P16.5, PLAG1, GAGE12J, RP1-273G13.2, IGHVII-44-2, EIF4EP5, TMEM68, DPRX,
ZNG1E, HYPK, SLC25A24P2, SCIN, RPS3AP46, FOXR1, SYT12, KHDC1L, NEK8, LRRC69, MAGEC2, RP11-617J18.1, PTGR3, ZNF493, RP11-88I21.1, PLD5, RAB12, NPM1P42, COG8, MEMO1, MTCO1P2, PPARG, CCNE2, RBBP5, GCM1,
RP11-345J4.5, IAH1, MAGEA2, RP13-93L13.2, TXN2, GANC, CEP43, RP11-288E14.2, ARID3A, MTCYBP18, ZNF723, PDGFA, EMX2, MFN1, GJD2, PDCL3, RP11-113I24.1, NPM1P38, NPM1P10, PCNX2, DUXA, STON2, RP11-7D5.2, CTD-2299E8.1, CYCSP55,
FRG1GP, SULT1A1, GPR35, PRXL2C, AC006509.7, CRIPT, CPNE8, COA8, FMR1NB, UBE2L3, ZNF578, SENP5, FGF8, RP11-757H14.2, BP-2189O9.2, PDCL3P3, GGPS1, PGBD4, DIS3L, HSPD1P3, HBZP1, CSAG3, PPM1N, NACA3P, MTCO1P22,
PRAMEF20, RPS3AP5, CTC-543D15.1, SLITRK4, HMGN2P17, TTL, RPS3AP49, ANKRD10, VRK3, RPL7P6, ARHGEF10, SCYL3, RPS8P10, DR1, FTLP3, PPIAP29, RP11-316E14.2, MTND4LP30, ZNF414, B3GNT7, RPL7P47, NUDT6, VDAC1P8, ZNF557, RP11-180P8.5,
RPL3P7, CRB1, HMGB1P9, ZC3HAV1, FNIP1, RPS6KA6, ZSCAN5A, PRAMEF17, DPP6, CMB9-22P13.1, RP11-983G14.3, NMU, ARHGEF26, RRP15, RP1-34L19.1, RP11-692N5.2, RPL7P13, SLC25A24P1, NPM1P22, RPL7P33, RP11-290O12.1, LRRC37A, SLC25A3P2, AC004129.9, CDKL1,
RPS6P21, RP11-104D3.2, RPLP0P2, AL022237.3, ABC7-42418200C9.1, HDGFL1, CCNB3P1, ATP5F1EP2, STPG1, C9orf78, SALL4, RPL7P23, KIAA1210, MARVELD2, AC083899.1, DCUN1D3, EEF1A1P28, RPL12P38, RP11-329N22.2, UBBP4, NAP1L1P1, TSLIG1, RP5-994D16.11, RP11-114M5.3, RP11-122G18.7,
ZNF66, DNAJB5P1, YY1, RP11-229P13.2, SUZ12P1, LRRC75A, TFAP4, RP11-461G12.2, RPS3AP47, RP5-994D16.12, SLC36A2, MTND4P10, LIN52, RBM22P2, AC013262.1, RP11-425L10.1, RPS18P12, RPL32P3, HSPD1P6, RPL3P1, NIFKP4, CHST6, H3-5, RP11-38O23.4, HS3ST1

Transcription factor: RHOXF2B (Rhox homeobox family member 2B)
